GO term: L-serine transmembrane import into vacuole
Species: Nakaseomyces glabratus CBS 138
Database: Gene Ontology annotations
Description: The directed movement of L-serine into the vacuole across the vacuolar membrane.
Identifier: GO:0090516
Parent terms: is a L-serine transport; is a neutral amino acid transmembrane import into vacuole; is a L-alpha-amino acid transmembrane transport
Aspect: biological process
Evidence codes: IEA electronic annotation

Genes annotated directly (1):
- CAGL0G03619g: acts upstream of or within, IEA
